Organism: Homo sapiens
Source: Harmonizome dataset GO Biological Process Annotations
Set type: biological process
Association: gene-biological process associations from curated gene annotations
Measurement: association by literature curation

Genes (10):
KDELR2, PDIA3, GPAA1, HSPA5, GRIK5, OS9, KDELR3, ANKRD13C, PDIA2, KDELR1

Gene list: maintenance of protein localization in endoplasmic reticulum
Any process in which a protein is maintained in the endoplasmic reticulum and prevented from moving elsewhere. These include sequestration within the endoplasmic reticulum, protein stabilization to prevent transport elsewhere and the active retrieval of proteins that escape the endoplasmic reticulum. (Gene Ontology, GO_0035437)
Link: http://amigo.geneontology.org/amigo/term/GO:0035437
